Compound: ZOLPIDEM
Species: Homo sapiens
Database: Probes & Drugs

Targets (29):
- GABRA1 (gamma-aminobutyric acid type A receptor subunit alpha1): biochemical pActivity 7.32
- GABRQ (gamma-aminobutyric acid type A receptor subunit theta): biochemical pActivity 7.32
- GABRA3 (gamma-aminobutyric acid type A receptor subunit alpha3): biochemical pActivity 7.32
- KDM4E (lysine demethylase 4E): biochemical pActivity 4.5
- GABRP (gamma-aminobutyric acid type A receptor subunit pi): biochemical pActivity 7.32
- CYP3A4 (cytochrome P450 family 3 subfamily A member 4): biochemical pActivity 4.6
- GABRE (gamma-aminobutyric acid type A receptor subunit epsilon): biochemical pActivity 7.32
- LMNA (lamin A/C): biochemical pActivity 5.25
- HTR2B (5-hydroxytryptamine receptor 2B): cellular pActivity 4.54
- GABRB1 (gamma-aminobutyric acid type A receptor subunit beta1): biochemical pActivity 7.32
- HPGD (15-hydroxyprostaglandin dehydrogenase): biochemical pActivity 4.5
- GABRD (gamma-aminobutyric acid type A receptor subunit delta): biochemical pActivity 7.32
- GABRB3 (gamma-aminobutyric acid type A receptor subunit beta3): biochemical pActivity 7.32
- GABRG3 (gamma-aminobutyric acid type A receptor subunit gamma3): biochemical pActivity 7.32
- GABRA4 (gamma-aminobutyric acid type A receptor subunit alpha4): biochemical pActivity 7.32
- CHRM1 (cholinergic receptor muscarinic 1): biochemical pActivity 6.68
- GABRG2 (gamma-aminobutyric acid type A receptor subunit gamma2): biochemical pActivity 7.32
- KCNH2 (potassium voltage-gated channel subfamily H member 2): cellular pActivity 4.43
- OPRK1 (opioid receptor kappa 1): biochemical pActivity 4.75
- HSD17B10 (hydroxysteroid 17-beta dehydrogenase 10): biochemical pActivity 4.5
- TSPO (translocator protein): biochemical pActivity 5.33
- GABRB2 (gamma-aminobutyric acid type A receptor subunit beta2): biochemical pActivity 7.32
- GABRA2 (gamma-aminobutyric acid type A receptor subunit alpha2): biochemical pActivity 7.32
- GABRA5 (gamma-aminobutyric acid type A receptor subunit alpha5): biochemical pActivity 7.32
- ALB (albumin): biochemical pActivity 4.2
- RCE1 (Ras converting CAAX endopeptidase 1): biochemical pActivity 4.78
- GABRG1 (gamma-aminobutyric acid type A receptor subunit gamma1): biochemical pActivity 7.32
- ADRA1A (adrenoceptor alpha 1A): biochemical pActivity 5.17
- GABRA6 (gamma-aminobutyric acid type A receptor subunit alpha6): biochemical pActivity 7.32
